Organism: Homo sapiens
Source: miEAA, miRPathDB GO Biological process mature

microRNAs (1):
hsa-miR-31-3p

microRNA set: lipid droplet organization
